positive regulation of G0 to G1 transition
Rattus norvegicus, Gene Ontology annotations

A cell cycle process that activates or increases the rate or extent of the transition from the G0 quiescent state to the G1 phase.

Identifier: GO:0070318
Parent terms: is a regulation of G0 to G1 transition; is a positive regulation of cell cycle process
Regulates: positively regulates G0 to G1 transition
Aspect: biological process
Evidence codes: IEA electronic annotation; IMP mutant phenotype; ISO sequence orthology

Genes annotated directly (7):
- Ccn2 (cellular communication network factor 2): involved in, IMP PMID:18613219
- Med1 (mediator complex subunit 1): acts upstream of or within, ISO
- Orc1 (origin recognition complex, subunit 1): involved in, IMP PMID:18499104
- Kcnn4 (potassium calcium-activated channel subfamily N member 4): involved in, IMP PMID:26439051
- Rrm2b (ribonucleotide reductase regulatory TP53 inducible subunit M2B): involved in, IEA; ISO
- Rrm1 (ribonucleotide reductase catalytic subunit M1): involved in, IEA; ISO
- Sox15 (SRY-box transcription factor 15): involved in, IEA; ISO
